Organism: Homo sapiens
Source: Harmonizome dataset GDSC Cell Line Gene Expression Profiles
Set type: cell line
Association: gene-cell line associations by differential expression of gene across cell lines
Measurement: gene expression by microarray

High expression (93):
ZNF432, SLC12A8, OR7E19P, OGFRL1, SCML1, GREM1, DIO2, ZFP30, NLGN4Y, CETP, HERC5, NEK7, ASXL1, FGF2, CADM3, FTCD, ST6GALNAC5, ZNF45, ZNF304, TRIM58, CNN1, SULF1, ZNF468, POSTN, RAD1,
ZNF613, VGLL3, FGF1, PDLIM7, ZNF350, SNRNP27, COLEC10, CPA3, TEAD1, RBBP7, GFRA1, CPZ, KISS1, PDHA1, NEURL1, SLC22A3, SLC22A4, SNAPC1, SVEP1, ANGPTL2, RALGPS2, FCGR3B, VTN, NPPB, GOLGA7,
OLR1, RSAD2, KCNK7, SLC39A8, ADARB1, WTAP, PAPSS2, SERINC3, RAB32, OASL, ERCC2, ATP10D, BDNF, ACTG2, OXTR, ACTN4, RUSC2, GLRX, S100A3, CDK16, IL6, HEG1, IL11, RIGI, TFE3,
PSG4, ABL2, EPAS1, SHC3, PSG9, ELMO2, ABCA1, HSPB6, PSG7, PCNX1, ATP6AP2, L1CAM, IL7R, GPX1, OLFML1, FSTL3, PSG1, CEMIP

Low expression (189):
UQCRC2, MMP25, EIF2AK1, YLPM1, CNNM4, KRT32, DIAPH2-AS1, MCTS1, FAM53B, TRIP12, THRAP3, MVD, GPR21, ELN, SPON1, SPCS2, RSF1, MAGEC3, PHOX2B, CLCA2, CARTPT, RPS3, KCNJ15, NEB, H4C8,
PDE3B, LAT2, TCL1B, CLCA3P, GNG13, SLC16A10, CD207, MLEC, CXCR3, XDH, MYO15B, GIMAP5, P2RY10, NDUFA10, ATP5PO, OLAH, WRNIP1, UQCR10, PNOC, LGI1, YKT6, TMPRSS11D, COA4, NSG2, DEFA4,
MGAT3, PAFAH1B2, NDRG4, BTN2A3P, COMMD1, ITK, CYP7A1, COX7B, KIR3DX1, NEUROG3, TREML2, SPDEF, NMBR, B3GALT4, G6PC2, IL2RA, CETN1, MRPL48, DNAAF1, IGSF9B, IKZF2, AVPR2, OSM, NDUFS1, ACKR5,
UQCRH, SEC11A, EIF5B, C7, DELE1, GPT, TACSTD2, RNF39, NUDT18, HMGCR, TTLL5, CD5, RABEP2, MUM1, BTNL3, EFR3B, SERPINI2, BCS1L, HSPA8, RAB17, OR2J3, CHRNB3, HSF1, CNTN2, PITPNC1,
GPR68, ADIPOQ, CCNP, NAT9, CAV3, TGM4, IL18RAP, HSPA4L, SCG3, ALG13, BBS4, KITLG, TMEM35A, XRCC4, LGI2, CCDC90B, DBNDD1, PAFAH2, PLEKHJ1, CNNM3, EED, APBB3, CFHR4, BRINP2, BMP8A,
ISLR, RAB6A, ITGAL, A2M, BMP10, DPAGT1, ZW10, MC1R, CA14, ZPR1, CCDC81, GLRA1, CLDN9, JRKL, LILRA6, PPBPP2, FASTKD1, BMP7, IL22, VSIG4, SUMO1, FGF17, HIGD1B, ACACA, PAX3,
CSH1, STT3A, COX7A2L, FRYL, EIF4E2, RPL31, ALG8, HTR1E, NXPH3, FUT7, PIN4, CASZ1, PHF14, SC5D, TGM1, CIITA, CHRNB4, UNC45A, MFNG, BTK, MYL11, CCR1, CCL16, PTPN18, TLX1,
DNAJC10, PAH, ECSIT, IL13, OR3A2, DRD2, ACTN3, PLA1A, IGFBP1, BPTF, PPY, OR11A1, TGFBRAP1, ATP6V1B1

Set: MPP-89
disease: mesothelioma (Cell Line Ontology, CLO_0007858)
